Organism: Rattus norvegicus
Source: Gene Ontology annotations
Aspect: biological process
Evidence codes: IEA electronic annotation; IEP expression pattern; IMP mutant phenotype; ISO sequence orthology; ISS sequence or structural similarity

Genes annotated directly (9):
- Cat (catalase): involved in, IMP PMID:22733796
- Lhx1 (LIM homeobox 1): acts upstream of or within, ISO | involved in, ISS
- Osr1 (odd-skipped related transcription factor 1): involved in, ISS; ISO
- Rara (retinoic acid receptor, alpha): acts upstream of or within, ISO | involved in, IEA
- Rarb (retinoic acid receptor, beta): acts upstream of or within, ISO | involved in, IEA
- Sdc1 (syndecan 1): involved in, IEP PMID:15282150
- Sdc4 (syndecan 4): involved in, IEP PMID:15282150
- Tcf21 (transcription factor 21): acts upstream of or within, ISO | involved in, ISS
- Wt1 (WT1 transcription factor): involved in, ISS; ISO

Genes annotated directly: involved in, IEA; ISO (8):
- Crlf1 (cytokine receptor-like factor 1)
- Bmper (BMP-binding endothelial regulator)
- Smad3 (SMAD family member 3)
- Smad5 (SMAD family member 5)
- Sim1 (SIM bHLH transcription factor 1)
- Bmp7 (bone morphogenetic protein 7)
- Tgfb1 (transforming growth factor, beta 1)
- Smad6 (SMAD family member 6)

Genes annotated directly: acts upstream of or within, ISO (19):
Bcl2 Bdnf Bmp4 Dlg1 Eya1 Fgfr1 Fgfr2 Foxc1 Foxc2 Gdf11 Gdnf Nog Npnt Pax2 Ret Sall1 Six1 Spry1 Tshz3

Genes annotated directly: involved in, ISO (11):
Robo2, Arg2, Smad1, Vcan, Smad2, Cer1, Slit2, Smad7, Sfrp1, Smad9, Epcam

Further genes annotated to more specific terms (53):
- Adamts16 (ADAM metallopeptidase with thrombospondin type 1 motif, 16)
- Agt (angiotensinogen)
- Bmp2 (bone morphogenetic protein 2)
- Calb1 (calbindin 1)
- Cd44 (CD44 molecule)
- Cited1 (Cbp/p300 interacting transactivator with ED-rich tail 1)
- Ctnnb1 (catenin beta 1)
- Ctnnbip1 (catenin, beta-interacting protein 1)
- Dchs1 (dachsous cadherin-related 1)
- Dchs2 (dachsous cadherin-related 2)
- Dspp (dentin sialophosphoprotein)
- Fat4 (FAT atypical cadherin 4)
- Fgf1 (fibroblast growth factor 1)
- Fgf2 (fibroblast growth factor 2)
- Fgf8 (fibroblast growth factor 8)
- Fmn1 (formin 1)
- Foxd1 (forkhead box D1)
- Foxj1 (forkhead box J1)
- Gata3 (GATA binding protein 3)
- Gli3 (GLI family zinc finger 3)
- Gpc3 (glypican 3)
- Greb1l (GREB1 like retinoic acid receptor coactivator)
- Grem1 (gremlin 1, DAN family BMP antagonist)
- Gzf1 (GDNF-inducible zinc finger protein 1)
- Hes1 (hes family bHLH transcription factor 1)
- Hey1 (hes-related family bHLH transcription factor with YRPW motif 1)
- Hnf1b (HNF1 homeobox B)
- Hoxa11 (homeobox A11)
- Hoxd11 (homeobox D11)
- Hs2st1 (heparan sulfate 2-O-sulfotransferase 1)
- Hs3st3a1 (heparan sulfate-glucosamine 3-sulfotransferase 3A1)
- Hs3st3b1 (heparan sulfate-glucosamine 3-sulfotransferase 3B1)
- Ilk (integrin-linked kinase)
- Kif26b (kinesin family member 26B)
- Lama5 (laminin subunit alpha 5)
- Lzts2 (leucine zipper tumor suppressor 2)
- Myc (MYC proto-oncogene, bHLH transcription factor)
- Pax8 (paired box 8)
- Pbx1 (PBX homeobox 1)
- Pgf (placental growth factor)
- Pspn (persephin)
- Ptch1 (patched 1)
- Shh (sonic hedgehog signaling molecule)
- Smad4 (SMAD family member 4)
- Sox9 (SRY-box transcription factor 9)
- Tacstd2 (tumor-associated calcium signal transducer 2)
- Timeless (timeless circadian regulator)
- Tmem59l (transmembrane protein 59-like)
- Wnt1 (Wnt family member 1)
- Wnt11 (Wnt family member 11)
- Wnt4 (Wnt family member 4)
- Wnt6 (Wnt family member 6)
- Wnt9b (Wnt family member 9B)

GO term: ureteric bud development
The process whose specific outcome is the progression of the ureteric bud over time, from its formation to the mature structure.
Identifier: GO:0001657
Parent terms: is a mesonephric tubule development
Child terms with annotated genes: metanephric part of ureteric bud development (3); ureteric bud morphogenesis (64); mesenchymal cell proliferation involved in ureteric bud development (2)
